GO term: positive regulation of filopodium assembly
Species: Xenopus laevis
Database: Gene Ontology annotations
Description: Any process that activates or increases the frequency, rate or extent of the assembly of a filopodium, a thin, stiff protrusion extended by the leading edge of a motile cell such as a crawling fibroblast or amoeba, or an axonal growth cone.
Identifier: GO:0051491
Synonyms: positive regulation of filopodia biosynthesis; positive regulation of filopodia formation; positive regulation of filopodium formation; up regulation of filopodium formation; up-regulation of filopodium formation; upregulation of filopodium formation
Parent terms: is a regulation of filopodium assembly; is a positive regulation of plasma membrane bounded cell projection assembly
Regulates: positively regulates filopodium assembly
Aspect: biological process
Evidence codes: ISS sequence or structural similarity

Genes annotated directly (2):
- fmr1.L (fragile X messenger ribonucleoprotein 1 L homeolog): acts upstream of or within, ISS
- fmr1.S (fragile X messenger ribonucleoprotein 1 S homeolog): acts upstream of or within, ISS
